Organism: Drosophila melanogaster
Source: FlyBase phenotype annotations (phenotypic class, or the anatomical structure affected)

Genes whose perturbation gives this phenotype (5):
- pnt (pointed): pnt<Δ88> (increased number) PMID:29869981
- bib (big brain): bib<S1538> (increased number) PMID:29869981
- mam (mastermind): mam<S4648> (increased number) PMID:29869981; mam<S0669> (increased number) PMID:29869981
- edl (ETS-domain lacking): edl<k06602> PMID:29869981
- htl (heartless): htl<YY262> PMID:29869981

Phenotype: embryonic heart ostial cardioblast
Embryonic cardioblast that will become a larval ostial cell (Molina and Cripps, 2001).They can be recognized by their expression of seven up, and in the assembled dorsal vessel of the late embryo, there are two in each of hemisegments A5-A7 (Molina and Cripps, 2001; Zaffran et al., 2006; Chen et al., 2016). They begin to differentiate into ostial cells at the end of embryogenesis (Lehmacher et al., 2012).
Identifier: FBbt:00007324
Parent terms: is a embryonic heart cardioblast; is a embryonic ostial cardioblast
